GO term: activin receptor activity, type I
Organism: Homo sapiens
Source: Gene Ontology annotations
Aspect: molecular function
Evidence codes: IBA biological aspect of ancestor; IDA direct assay; IEA electronic annotation; TAS traceable author statement
Combining with activin-bound type II activin receptor to initiate a change in cell activity; upon binding, acts as a downstream transducer of activin signals.
Identifier: GO:0016361
Synonyms: type I activin receptor activity
Parent terms: is a activin receptor activity

Genes annotated directly (7):
- ACVR2A: enables, IDA (directly positively regulates activin receptor activity, type I) PMID:25368322
- TGFBR2 (transforming growth factor beta receptor 2): enables, IBA
- ACVR1: contributes to, IDA PMID:8242742 | enables, IEA
- ACVRL1: enables, IDA (part of BMP signaling pathway; directly positively regulates DNA-binding transcription factor activity, RNA polymerase II-specific) PMID:22718755; IDA PMID:8242742
- ACVR1C: enables, IDA PMID:12063393; IBA
- ACVR1B: enables, TAS PMID:8622651; IDA PMID:9892009; IBA
- TGFBR1 (transforming growth factor beta receptor 1): enables, IBA
